Transcription factor: DEAF1 (DEAF1 transcription factor)
Species: Homo sapiens
Database: ChEA3 tissue library, cervix
Content: genes co-expressed with the factor in samples of this tissue

Co-expressed genes (300):
PWWP2B, SLC25A22, CSNK1G2, DMPK, MAP3K10, GAS2L1, PNPLA2, FLYWCH2, DOT1L, MAP2K7, ADAMTSL5, SSBP4, NR2F6, CITED4, MRPL4, ATG4D, AKAP8L, DDX54, YIF1B, PTGES2, SIRT6, XAB2, SCYL1, SOX18, FBRSL1,
ISOC2, LMTK3, MNX1, SOX12, SLC25A39, TMEM259, COMTD1, ANO8, NAA38, PLPPR2, CACTIN, MAP2K2, FBXL15, TMEM161A, MRPL23, ADAT3, CBX4, GRIN1, SARS2, STRA13, CBX2, AMH, FOXO6, TLE5, REPIN1,
GAMT, LONP1, SELENOO, CCNO, C1orf159, DCAF15, ABCD1, PRR7, EGFL7, PTBP1, PTOV1, KREMEN2, ZNF628, RNF126, MRPL38, CYBA, LDHD, ZNF598, CDC42EP1, TEAD4, THOP1, TMUB1, RP11-977G19.10, EFNA2, CDC34,
MRPS34, ENKD1, GALK1, NRARP, TRABD, PDE6G, METTL26, IDH3G, MPND, DDA1, PFKL, TSPAN4, WBP2, SCAND1, PRICKLE3, MRPL12, MLST8, MAP1S, GADD45GIP1, IRF2BP1, FBXL16, ICAM5, PCSK4, PTPN23, GRINA,
NPRL3, ASPHD1, ZNF282, EXOSC4, WNK2, DHX30, RAB11FIP3, CAMK2N2, LRRC26, ST6GALNAC4, ABHD8, CLDND2, MIF, NSMF, MMP15, GPS1, POLRMT, TLE2, RHBDD2, CASKIN2, CLIC3, AGAP3, STRN4, ZC3H3, FAM171A2,
EPS8L2, COPE, PYCR1, CKB, EMC6, IQSEC2, PACSIN3, FAM174C, ANKRD13B, LRP3, ADM5, MLF2, AXIN1, REEP6, PDK2, C19orf73, CALY, GCAT, MADCAM1, REXO1, ACADS, ORAI1, RAB11B, TCEA2, TWF2,
MBD6, PHLDA2, RANBP3, AMHR2, SNRNP70, FKBP8, ATN1, CDR2L, TLX3, PDXP, DAZAP1, PHRF1, KLC2, UBE2O, IGSF8, LHPP, MED25, ZNF219, FSTL3, TMEM132A, PPAN, ANKRD9, MAD1L1, EMD, SIPA1,
CSK, HMG20B, UBALD2, ZNF213, ITPKA, PIP5K1C, CCDC51, STX10, RTN4RL2, ZDHHC8, SLC25A1, TRADD, RP11-5A19.5, FAM222A, AKT1S1, DECR2, SH2B2, PGAP6, PIN1, NR1H2, RARG, GJD3, CTU1, TSR3, MPV17L2,
INPP5J, UBXN6, SLC25A6, FLYWCH1, NLRX1, SF3A2, ABTB2, ALG3, TMEM160, TAF6, KMT5C, JUND, EFNA3, MCAT, SLC38A10, CHCHD10, MEIOSIN, MRPS12, ZGLP1, AC112497.1, BBLN, RAVER1, RTN4R, PIAS4, BIN1,
SGSM3, FBRS, RP1-169K13.3, NICOL1, CCDC116, EVI5L, OAF, CTXN1, HDHD3, MRPL41, GATA2, NRGN, TRIM47, RP11-80H5.5, FXR2, WDR46, SDF4, BARX1, DUSP8, PCGF2, GRIN2D, PEMT, RFX1, ZBTB7B, CRTC2,
RILP, BTBD2, UBE2M, SAC3D1, RNF44, ALKBH7, NDUFA11, TCF3, SELENOM, FZD2, CLUH, UNC119, RHOT2, ROGDI, IMPDH1, TRIP6, AP2A1, SETD1A, TTLL12, TIMM17B, DCXR, POLRMTP1, PKN3, INO80E, AKAP17A,
RBM42, RHOV, SBK2, PUF60, UBALD1, RRP1, MBOAT7, LY6E, FCHO1, NCLN, B4GALT2, ATP13A1, SDF2L1, NMRAL1, CYB5R3, CLPP, CTU2, CCDC85B, TUFM, LRFN1, LMAN2, POLR2L, MRPL34, TIMM44, SIX5
